Transcription factor: SUMO2 (small ubiquitin like modifier 2) (part 1 of 4)
Species: Homo sapiens
Database: TFLink, small- and large-scale evidence

Targets (13447):
CTDP1 MAU2 SYVN1 COA4 ZNF814 SUSD5 C4orf33 GUF1 ACTN2 ZFAND1 AKAP8 GID8 RPS16 RHBDF1 NWD2 MARCHF8 STX2 PMS1 FGL1 CMTM8 ZBTB46 H2AC6 DYRK1B KCNK3 PTPRD
AP1B1 MUS81 ZNF300 CDC42SE1 TAB3 LDHD HROB MIR1915HG CDCA5 SLC38A10 MIDN FERMT1 DPP9 FHAD1 CERS2 ANKRD27 BLTP1 TAOK3 PRODH2 TMUB2 PDE1B ATAD1 MCRIP1 ENTREP2 SYT5
WHR1 AP1G1 SELENON ATXN3 TDP1 MFF LEAP2 UBA52 LGI4 PROSER1 CCNE2 BAK1 ALDH1L2 USP29 PPP1R37 BAG1 ZNF593 TRAPPC9 RAP1GAP2 ZNF483 TPCN2 DGCR8 SLC30A4 DGLUCY DBN1
ZNF234 ZNF449 HEATR5B CNIH4 ZNF184 C12orf56 CFAP210 SPSB4 SDHB CYP4B1 RBM41 UBXN7 ST7L MOB3B XPA TULP4 ERG LTBP1 BICRA ZNF404 SLC38A11 PRDM2 STAT6 KLKB1 MX1
GDNF TPD52L1 C12orf57 MERTK RTL8C RCBTB2 PCNA AGO3 ANKRD33B C5orf24 CXXC5 RHEB EIF3H MAX DLST DTX3L RAP1A RNASE4 EPC1 TEPSIN POMK TSPYL2 BRMS1L ERCC3 RRAGC
EXOSC3 MCUR1 PCDH1 ACKR2 PARK7 SH2B3 DDX47 ARHGAP27 COBLL1 PYCR3 ZNF112 LARP1B FAM135B PEX2 VCPIP1 LAPTM4A HOXB8 FNIP1 DIXDC1 LARP4B STK11IP WASHC2A NEK4 REX1BD EME2
PARL OVOL2 NUP188 DNAJB1 KCNK1 LTV1 GOSR1 ARHGEF2 ZNF33B PCSK6 EPHB6 GUCY1A2 GABRQ NPEPL1 RAB5A F11 ZNF609 EFEMP2 NFKBIB CDKL1 PSKH1 GLT8D2 EXOSC6 SCGB2B2 SYT2
RAD54B TMEM62 LTBP2 ZMYM1 FAM89B FGFR3 ZSWIM6 VAMP2 CDH20 SLC9A1 IAH1 CEND1 RNASEH1 SAXO1 CSKMT PRPF6 PGBD1 DHRS12 ARMCX5 KCNH5 LPIN2 FABP3 TOMM70 CACHD1 PSMA1
SEC24A IFI44 BTG1 THBD ANKRD6 PLEKHA6 L3MBTL3 VPS25 C3orf18 RPL27A WDR83 PABPN1 MACROD1 PCNX4 PPP1R7 ZNF283 RNF40 KRT2 FAM91A1 TOR1A FAAH2 SELENOI TTC23L CACFD1 H2AZ2
CDKN1A CYP2J2 RC3H1 CCDC25 ZNF619 H2AC12 SCYL1 VTI1A NELFCD COMMD1 ZBTB11 SLC67A1 SORBS1 DOK4 CHMP1B C16orf86 FCHSD1 PARD6A AKR7A2 RAD52 TOM1L1 CBFA2T3 EVA1C GPX7 CWC25
BFAR ZNF610 ZNF266 AHR TIMM29 PPM1B KIF3B HEATR5A CYBRD1 UFSP2 GTPBP8 TNRC6C DUSP22 APRT SIK2 LIMS2 ANO7 CLTCL1 LTAP1 ZWILCH SLC5A6 CNTN1 CHD8 CRIP1 PSCA
UBL3 C10orf53 NKAIN4 COPS2 KLHL9 CSPG5 PPP1R14B FKBP7 WNT2B DTX1 RSU1 RAB27A C6orf141 RPL23A CCNI SNX32 AURKA TRAF4 RPL31 MRPL16 MMP24OS CRIPTO UEVLD SALL1 KIFC2
COMMD3 MARCHF2 ACTMAP CHRNA7 RDX ACAD11 NOPCHAP1 TLN1 MDS2 PRKD3 ZNF697 SLMAP ZNF710 PCYOX1 ADAMTSL5 SLC4A4 NTN1 PPP6R1 ATF7IP COA7 SLC29A3 TET2 NUDT16 LYAR XPNPEP1
ZNF18 KCTD9 RAB2A PI4K2A BMERB1 MIIP PLA2G4E CBX8 PLAC8 FZD5 CCDC24 GRHL3 TMEM106C RNF224 GABRD PLOD1 ARNT2 ZNF649 MAGOHB RPS6KC1 LURAP1L DAXX IFT57 SLC12A7 PHLDA1
ZNF878 PTPN12 SPPL3 SUSD1 RAPGEF2 NAALADL2 PARVA UBE2J1 PGF SLC25A53 TCTN2 GPLD1 DDX56 MZF1 CLOCK FMNL3 NKAP SAMD4A DMXL2 RBSN R3HDM1 ZNF669 SNX19 APOLD1 MTRF1
DNPH1 HPS5 PROM2 NDRG2 CCDC174 CCND2 MOB3A EIF2AK2 DOK1 TBC1D2B TMEM205 WDPCP RUNDC3A RCN2 TM9SF2 GIT2 HLA-DPB1 MRO TM4SF4 GIMAP2 IDH1 ALS2CL TRIM7 C19orf48P GDAP1
CATSPERT SNX2 POLA2 NSUN5 TRIP4 ARID5B AP4S1 ZFYVE16 MMS22L FPR3 URM1 DOLK ZBTB41 GATC KDM8 NECAP1 TTC21B ANKRD13C TMX3 RXRA SMIM30 ITGB4 DLL3 ZNF333 CA10
IFT74 EIF4G3 PAPOLA CDS2 GLRB KIF15 MIER2 PLEK2 DDI2 AK7 CDK6 ZSCAN2 KCNA7 MAP9 ZNF480 ZFP91 KCTD16 SLC25A33 CHN2 ZNF543 EML6 E2F6 MKS1 TTI1 ULK3
SAFB HOMER2 TAPT1 HDAC1 ZNF394 AGAP1 TNFRSF21 CENPA TRPC1 GEN1 SLC71A3P DERL1 PHF3 SZRD1 DDX19B CWF19L1 PHF5A G6PD CERS4 KLHDC8A KDM5A OPA3 ACSS2 C1QL4 OPRK1
RGL2 MPHOSPH8 STT3A ATP11A CDK17 IL6R HSD17B8 SAXO2 RNF185 CASP6 PHYHIPL LAMA3 RPL36A-HNRNPH2 LDHA GRIP1 HYI CREB3L4 SETD6 PLCL1 POP1 H2BC12 PTPN4 THAP6 ANKS1B SVIP
WDSUB1 SSBP4 HBEGF EXPH5 TNFRSF11A RETREG1 CELF4 MRPS9 AFF4 GTF2H1 ZNF680 ANKRD46 DEK PIGZ PIP5K1A SLC6A4 IL7 ANXA2R TRERF1 PTGER1 PRPSAP1 NPTX2 FASTKD5 RPL17 FBXW5
STXBP1 TIMMDC1 AKR1B1 URB1 ILK ERAP2 GUCD1 PIK3C3 BMX ZNF747 ACOT2 TTC33 EPHA1 EPB41L1 GARS1 SYF2 ABCC8 SEMA6C DMBX1 NDRG3 EID2B PCID2 ZFX NHEJ1 SCTR
HMGB3 NCAPH TAL1 KCTD1 ATRAID CLEC2D AJAP1 TBC1D14 SH3RF3 TBC1D22A FAM234A SNX18 C3orf80 ZNF354B KCNC1 LDHB ARL8B CSNK2B KLHL29 PALMD ADARB1 RIC1 SLC26A8 MAP4 ZNF205
C1orf116 MINDY4 ZZEF1 PAAF1 TEAD1 TRAM2 GBX2 SELPLG USP44 PJA2 RSPO4 UXS1 PYCR1 STAU1 WWOX SYNJ2 COL18A1 COL1A1 NUDT7 ADORA1 TRAK1 SLC7A11 SYN3 ZNF524 AP3B1
ABCB10 ZNF232 CENPF SATB1 DRC9 TRANK1 ERVW-1 PRSS21 SYCE1L RPAIN LDAH SNRPE CCN2 ANG TRIM6-TRIM34 SLC38A1 TKTL2 ATG2A ACVRL1 EIF2B4 PDZD9 KCNJ16 PLA2G7 CFAP206 BCAR3
STEAP4 SLC66A3 ADAMTSL4 ELF2 PEX5 PARVG PIP5K1C ZFTRAF1 GRK3 GTF2H3 EIF4B KLLN MYCL PSMD1 KALRN DDOST TALDO1 MCM10 TRIO KCTD2 ZNF416 NKX2-2 RHBDF2 FECH HSPBP1
OGFOD1 DHFR2 ZNF221 PTOV1 PFAS CBLN2 ELOVL4 WDR4 TFDP1 TMEM177 AMN ODAD1 RHOD DYNLT2 LRP4 RUNX1 ZNF92 KLRC4-KLRK1 DHODH IQCH PIGB MED9 MAPK4 OSCP1 ASAP3
PDHA1 SLC1A3 PRX RDM1 STK40 IER5 ATP8B4 TMEM120B NFYA FKBP8 CASK EMILIN2 SEMA3C ZSCAN20 C3orf86P LYSMD2 FMNL2 FOXG1 STK32B BKGD TMPRSS4 POU3F1 WDHD1 AGXT SEPTIN7
FAM107A HSD11B2 GRAMD1A ARMC6 SIRT4 NHP2 SOS2 ABCC1 THOC1 PIBF1 TMEM127 CCSAP CALY NKRF VASP TRAV2 CSPP1 GASK1B KY C21orf91 SAP30 DGKZ HNRNPH3 KDF1 EHD4
RALA ACTR2 IQSEC2 MARCOL CDH22 PTAR1 COX17 OCA2 TRAPPC8 ANAPC13 TOB2 TMEM200C RHOT1 SCG3 UBR2 ZNF181 AMFR ANKRD13C-DT CNTNAP3C NOP2 ZNF576 ATG4C TEX261 WFS1 PPP4R2
C15orf40 TEX38 SLC43A2 EXOC3L2 PTPRG FAM9B NUMB FZR1 OXSM FAM187A RPL28 FUCA2 XRCC6 PLEKHB1 CCDC142 AHSA1 IPMK CD22 RAN HUNK GABARAPL2 SHANK2 TMEM42 ORC4 UBA2
HELZ UBE2F RTF1 MGAT4C ACSL3 CERS3 CHST13 TPP1 TPPP STARD3 PDCD11 DDR1 RIPOR3 ATE1 NRTN PNPLA8 TMEM147 SPIDR ARL15 TTC6 LMF1 PPFIA2 MTO1 PKP2 LRRC14
ULK2 NAA35 ERC1 MYEOV BTBD1 PRR12 SPACA9 RFK TRAPPC5 ROCK2 LRRC28 EYA2 ZNF324B GABPB1 STRA6 C1orf53 ENTPD3 ZIK1 ARFGEF3 POLRMT IL10RA DPY19L2 SCUBE2 SPATA6L MGLL
SSNA1 LIMCH1 RAPGEF6 ITFG1 FBXL6 DNAAF3 PDF CEMIP JTB SUMO3 SNRPN ADCY9 CETN1 SYBU LMAN1 ZNF598 ZNF41 MANF GREB1L CD47 ZNF502 CREBRF ZFP36L2 DIDO1 SSB
MAD2L2 CNTRL CENPT HEATR3 TECPR2 CHCHD7 FAM169A LMTK2 ZNF391 ATP2A1 OSBPL5 ZNF473 TTC16 RAB6C ZNF850 KBTBD3 SLC49A3 TCTN1 C6orf62 SCAI STC2 NECTIN1 H2BC11 HEBP2 MOGAT3
IL12RB1 NIPSNAP1 SLC2A6 ARHGEF4 TRUB2 JARID2 SLC25A25 C20orf204 ZC3H13 MAPKAPK3 MROH6 PTPRK ACER3 RTL6 UNC5B RASGEF1C AGO1 SLC39A10 SAMD11 HBG2 OST4 GJC3 CWH43 SMAP1 BATF
NDUFA11 IKBIP DIABLO SERPING1 BOC SAAL1 SMPD3 C9orf40 C16orf46 SRSF10 ING4 SPOCK3 CDK20 OSR1 DHRSX SEPTIN10 ITSN1 LRRN2 NEU3 SUSD4 EPG5 IGLV9-49 PTGS2 KLRG1 SLC6A19
UBE2E2 ZNF136 LIN28B CPNE7 PKMYT1 PUS7L TXNDC2 CREBL2 IGLV2-33 HNRNPA2B1 RPRD1A C1S TMEM245 TBCE MAD2L1 HTATSF1 RPL14 PATZ1 RBMX FBXO34 SHCBP1 NUP93 POLE4 MDH1B SH3GL3
VCF1 CTDNEP1 FAT4 SLC35D2 AHRR VCPKMT BMP1 SKAP2 ACTA2 CCDC90B FOXA1 OCEL1 ZFAND2A COL4A1 MPC1 TMEM134 CLDND2 RPL19 USP12 PBLD UGCG MAP6D1 WDR75 WNT5A CALU
GP6 AGFG2 JMJD7 FAM20B NDC80 UGGT2 OGFOD2 IVNS1ABP UBAC1 ZNF250 AGA FHIP1A TSTD3P SLC9A5 TMCC3 IKBKB ZNF25 RAB3IP PGAP4 KTN1 GNB1L DDX27 PSPC1 HSPA13 XKR6
SPDEF CPSF2 ITPRID1 C1QBP CSTB TRMT13 FAM171A2 UBP1 GPAT4 CIROZ PPAN PUDP NEUROG2 ZBTB7C FHL2 ZNF552 WDR3 FSAF1 PHF8 TMEM132E DNAAF19 NBN P4HA2 UBAP2L DCP1A
FAM222A BTBD2 LRRC37B CECR2 TAC1 C22orf46P SF1 EIF3I COA5 ZCWPW2 UBE2G2 VWDE MOCS1 NXNL2 GNPAT GTPBP10 LRCH3 SGF29 PPP6R2 SELENOO LRRC23 MLXIPL NSMCE1 OR2I1 CYP27A1
COMMD2 DUSP28 SLC27A3 CNPPD1 PSMD2 XPO7 DNAJC24 SCAF4 DSCR4 PACS2 PUS7 DNAJC4 L3MBTL1 PHLDA3 ADAMTS15 SEPTIN5 PLD3 MIA2 AGO2 YWHAH KARS1 PDZD8 CLINT1 GFRA2 TRPV1
TRBV20-1 NRDC SP6 ENTPD8 RAB18 CCSER1 PHOSPHO2 PPP3CB NOP53 ELANE TPR ST3GAL4 LRRC24 HOXA13 UBE2V1 TMEM191B PRKACB RNF207 ARHGAP15 ZNF195 MAP3K20 CBLIF GLG1 BBX GPCPD1
COCH PLAAT4 RECQL SIX5 PLEKHG5 KIF18A TMX2 CD300LG MBD6 SVEP1 TNFRSF1B SOCS2 GRM4 HBS1L RGMB SLC27A2 LRRC8D ELF3 DUS2 GPHN BICC1 PLA2G15 MLANA LATS1 CACNA1E
SMIM20 APOD RNF113A DUSP1 ZNF446 CCNB3 TAGLN3 HIP1 ATF7 F2R LYRM4 RPL26L1 TMEM135 ANGEL1 SH3YL1 ESR2 ACO1 IMPG1 TMEM163 MYH14 PRAG1 DHX16 PLPP2 RWDD2B KIF14
DUSP5 XXYLT1 HNRNPD CATSPER1 RPL39L DORIP1 GDF6 SPAG8 DRC7 INO80D RANBP6 ESPN LOC730098 EP400 SLC25A37 CHIC2 SLC35F5 CDIP1 ARFGAP2 TNS3 HARBI1 ADCYAP1 OR2J3 SCAND3 HM13
ARMC5 NMT2 PDS5A KHDC1 ADGRB2 MAP3K5 CCDC88A SNRPD1 PHRF1 KLHL11 ESRRA NAMPT MTG2 CYGB MIOS DNAH11 NEK1 RPS17 LMTK1 MTMR11 POLR1G NTPCR PMEL ADAMTSL2 TBC1D17
TBC1D22B PIH1D1 SLC46A3 CLTB FAIM CTNNA2 DDX60L TCF4 MTIF2 TPRN UQCRH COX5A PACSIN3 RETSAT SRSF5 BMI1 CYB5B COL4A2 CHMP6 BDH2 NUFIP1 ZNF618 GATAD1 TMCO2 DVL2
PRDM10 SPRYD4 SUGT1 CDS1 NAF1 SLC2A5 TNFAIP8 CCDC112 MYL12A SCN1B SV2B ABITRAM ZNF788P MIS12 BLMH NUMA1 FBXL7 KCNK6 CD59 ATP11C PCDHGA5 FAM120B FLRT3 KRABD5 SNURF
DHRS4 CHRM3 SMOX GIPC1 ENAM METTL17 C19orf53 CAPN7 PAPSS1 PIGU PLK4 UBE2D4 CDK4 DCUN1D5 NPRL3 PFKFB2 RIPOR2 CTNNBL1 ESYT2 LZTS1 DET1 SLC17A5 MAB21L3 COPG1 ACY1
UHRF1 SET NSD3 HCN3 GAS2L1 ZNF875 PRDX2 RHBDL1 SLC35B3 RGS9BP ATP6AP1 PCMT1 EFNA1 SOX7 KLK15 MYDGF KBTBD7 DDX3Y HDAC11 FHIT HOXC13 ZCWPW1 SERTAD3 IGFBP2 TPM1
FPR1 S100A10 TIGD6 GATA3 JCAD USP53 DPF3 SLC6A7 LANCL2 SND1 DKFZp434P228 UBALD2 STPG1 GTF2H4 PCDHGC3 ZNF581 RAB27B RBMS1 STAM OSBPL10 FMR1NB RBBP6 ELMO2 DYNC2LI1 AFG3L2
ATG9A CHM CHURC1-FNTB ARHGEF17 TRAV5 CRHR1 CLPTM1L POLN TIGD7 TRADD PDCD6 EPB41L2 PRPF39 PNO1 UBE2M MRPL13 ELP6 SGSM1 DNAJB2 TMEM185B GUK1 PHOSPHO1 VDAC1 CCDC88C PRRG4
DNAJB12 DCAF12 NFE2 FBXO47 TNKS2 CCN1 POLR2A HACD3 ACVR2A RSBN1 SETD9 EIF4G2 CNGA4 SSBP2 GGA1 RHOBTB1 VSTM2L FAM53B ABCA2 LDB1 CYP3A5 STX16-NPEPL1 ZFP82 GALNT17 SUV39H2
KANSL2 CFAP276 LBHD2 FAM153B CDC42EP4 MED31 CELF1 COL6A1 ARRDC1 AHCYL1 RRN3 TBC1D13 KLRC1 C21orf58 TMEM14B NIM1K DPF1 ERCC5 LSP1 PPM1F ERLEC1 LRRC38 PGGT1B ZNF823 PCNX1
SIRAL1 SPOCK1 MROH5 EDC4 GLOD4 SCARB1 PMPCA ADIPOQ LBR RTN4RL1 TRGV9 PPTC7 PCED1A TOMM40L PRRT4 MME MIER1 FOXO6 KRT10-AS1 ITGA11 MSMO1 BCAT2 NEURL3 FANCD2 PBX4
SLC16A10 SHTN1 CFTR TM4SF1 CBR1 RING1 LMO7 LANCL3 TAF1A NABP2 NONO APOL4 CARHSP1 EPC2 PAXBP1 NR5A1 ALKBH2 SETD5 DPM3 ADM BPIFB3 LYSMD4 SRP72 NBPF12 MRPL40
MFNG RNF121 FBXO6 SSC4D NEFH NDUFAF4 NAT10 BMAL2 CADM4 NICN1 CCNDBP1 POLR2I KIF11 ARRDC3 APTX EPHA4 ABCC3 IP6K1 ENTPD4 GART AFAP1 TNFSF9 KIF23 REEP6 SGO1
TG PEX19 MZT2B CEP72 RNLS H2BC21 GAREM2 SAMD5 PTGES3L BCO1 IMPACT LGI1 FLVCR1 MED4 FOXM1 SETBP1 JMJD4 C20orf202 COL6A2 AASDH RUFY3 HES2 DYNC2I2 TMEM179 CTNNAL1
FIBP ZBED1 STRN NSMAF CFAP36 KLF3 HARS1 AQP7 QTMAN NUP43 UTP18 TSPYL4 TIPARP MCRIP2 RFPL2 DLG1 FAABTP TMEM108 DMRTC2 EIF2B1 CCDC102B ASB13 ARHGEF15 MID1IP1 PSMC1
ZBTB1 MTX3 LCE1C TERF2IP RAB33B TMEM238L TLCD2 LLGL2 MPP4 NAPSA SHLD2 EHBP1L1 LURAP1 CNOT1 TDRD1 GFM1 USP36 SH2D4A POMP NUDT2 MIB1 TFAM CRTC3 KL CAMKK1
SRSF9 TRGV1 DNMT3B CDT1 HSPA6 UBASH3B PABIR2 TMBIM1 MARS2 POMZP3 PCDH12 ANKRD54 PIGG C8orf58 ZNF337 TMEM258 HOXB13 SRCIN1 EDDM13 FAM153A NPIPB2 SYCE1 NUDT18 LIAS BLOC1S5-TXNDC5
AKR1D1 P4HA3 DNAJC28 COL12A1 RCOR2 ILDR1 MRPL10 ZIM2 HS6ST2 TAF7 RPRD1B YIPF1 DYDC1 MTCL1 APEX1 INTS10 KHK ADAM9 RBM18 VPS16 MAST4 LRCH1 HNRNPUL1 UBE3A EGFR
TMEM74 KLF5 SPATS2 TRAF7 CDK13 SLC4A1AP IGLL5 SLC9B1 POLG2 ZNF746 RANBP2 RPL5 PRR14 CHST8 CGN SMC5 MRPL33 CZIB LCK SLC4A7 PFKM SIKE1 ADRA1D RGS6 ATXN7L2
DLX3 NAP1L4 WDR81 NDUFA13 ATOSA PAGR1 FBXO48 KIF20A SENP1 HHIP S100Z RGS4 ART4 NENF BATF3 SCARB2 ATP13A4 STARD13 OXCT1 ADGRL2 HOXD10 ZMPSTE24 CDK11A ANXA1 PPP4R3A
NAA16 INPP1 KNTC1 ZNHIT2 SLC19A2 OMA1 C8orf34 IFT80 CYB5R2 SIL1 TMEM9 ARF6 TMC6 CMYA5 FEM1A ANKRD52 CCDC120 ARL6IP5 MPZL1 NDUFC1 ZC3HC1 TP53I11 TTC39C TES TMEM91
MEF2B NEO1 YARS1 SOHLH2 LSM2 WASHC3 MTRF1L CR1L AFP MRPS7 ZNF583 EEF1A1 PEX11B SETD7 ZNF383 SLC60A1 FKBPL GATAD2A EXOSC5 ATXN1L FIGNL1 ZNF836 PTH2R RPS6KA3 NABP1
LARP4 STUB1 TRIB3 FAF1 FAM218A SYNGR1 IRF2BP2 TMPPE TNK2 PHF7 ZNF28 TARS2 ACOXL MAIP1 MROH1 ABHD10 ETV3 RNF227 VPS54 DNAH8 H1-3 MYNN ZNF514 TRGV2 MOGAT1
ZNF687 TRIQK FBXO32 NLRP12 KCNG3 CYC1 HSPA4L PRCD ATRX SUPT7L IQCJ CLDN7 CDC23 KIAA2013 BAP1 ASB5 SUMF1 SMC6 SETD3 TMEM186 MAGEB1 HS3ST1 TMEM37 SHISA5 AP2B1
ARID4A VAMP8 CD274 GRK6 ENTPD6 PALM LRMDA TRIB1 GPR156 MED18 SMPD2 SYNPO2L CNBP INKA2 SYNE1 PITRM1 MANEAL RLF MINDY2 SH3BP5L NHLH2 GAL PHETA1 ANKRD55 HLX
GALNT3 FANCG WHAMM DROSHA NCAPG PEX14 RNF145 PSMB7 EPS15L1 RNF170 LTC4S IZUMO4 STK3 ZNF37A TRPM2 NOX5 NDFIP2 C9orf152 ARHGAP19 DTNBP1 LHB WDR43 NBPF3 STEEP1 TMEM181
ST18 KIAA0319L RADIL ELOVL3 SNAP91 PLXNA2 ZNF621 DCTPP1 NOG TMIE TPM2 OLFML2B ZC3H12C AANAT VPS29 C10orf143 CA8 PI16 GEMIN6 NDUFB9 DNAJC5 TCP11 GLRX KCTD11 CAMTA2
PHLDB3 FOCAD HELQ SMTN COPS5 CLEC3B TIMM8A CRYBG2 SUMO1 MRM2 OAF KDM5D A1CF MAT2B CDC73 B3GALNT1 CEP83 COG3 RP2 LMAN2 UMAD1 MRPL55 KMT2B NUTF2 ZNF384
ZNF414 FER XPO5 ATP13A1 PGPEP1 ENG ZNF616 DUSP4 BLNK ASIC1 NFX1 UBE2C ACBD7 TBC1D28 RIMKLA PSMA2 ATP1B3 PRICKLE4 NBL1 ADGRB3 DCPH1 CILP2 PRKAR2B JSRP1 VWCE
PEX16 ANO10 NCAPD2 TRBV13 CDC25A SEMA3F CTSH MAP1LC3B PAIP1 PSMD9 ARRB1 TMEM254 LRFN4 MICOS10 ZBED8L REST AIDA SNN LLGL1 NRAS SLC11A2 ARPC5 BBS10 CCND3 TAPBPL
H3C1 NPY2R HSPA2 CENPV ICMT RPL29 CYRIB NIPAL1 CLYBL MARCHF7 ST8SIA6 WWP2 PGD IFFO2 NOC4L ATMIN ADSL P3H1 ENPP3 HES6 MAGEF1 TRAIP RGS17 NEFL NR2C2
N4BP3 PPIG RCAN2 MAPK1 SAE1 SMIM15 CDCA3 NUP107 BRIP1 SPC25 IL33 TMEM132A DIP2B MAMLD1 OPA1 TNIK SLC22A8 PEMT ZNF334 IFT70A RFC3 SNRPB2 CNOT9 AHCTF1 KRABD4
MYL6 MYOM2 PSMB6 SOX2 NKAIN1 WSCD1 DYNC2I1 SPTLC3 ITM2B TOX4 KAZALD1 FNDC11 SLC35F2 TMTC1 WBP1 POLR1E SLC25A10 TSLIG2 ZNF189 PPIP5K2 ADAD2 BOD1 TUBA8 TMA7 CMSS1
PNMT FTCDNL1 MS4A6E DHFR COG6 TMEM165 COMTD1 DBP SMPDL3A NFATC3 RASGRF1 TIMELESS ZCCHC8 CDH1 ALKBH1 PRPS1 GCLC TTLL13 STRADA DIAPH1 PAX6 GLTP NCBP3 MAPKBP1 CLK1
CCR10 MAP4K5 CCDC88B PRC1 LUZP1 RIC8A DONSON STK31 YIPF5 EBF3 CSNK1A1 CUTC C9orf43 MAPK14 STAT4 PHKG1 KHDRBS3 CEP112 USP47 CFAP61 PKN1 CLIP3 ATXN10 BUD13 DEXI
HASPIN ZNF608 ARID4B MON2 PLD5 MISO1 DNTTIP2 CDC34 ZMIZ2 FABP6 SNU13 FPGS SERINC5 SESN3 WNT5B TXNDC16 ZNF558 MINPP1 DSG2 TNFRSF10A FAAP100 TRAPPC2B GK5 TOLLIP USP46
UAP1L1 ZNF396 IGLV3-32 ZNF518A PLK1 STAT5A FA2H GPR158 CRTC2 ITK DDX11 SESTD1 PTGR2 PKDCC THRAP3 RAB3GAP2 RSAD1 ZNF432 SMC4 SLC2A4 PANO1 UIMC1 C12orf76 HNRNPAB FSHB
MT-ND6 TFF1 ATL2 RHEBL1 PWWP2A MOB4 RUBCNL SERP1 FNBP4 SCARF2 ADGRB1 GAB2 DHX35 RNF26 LAMA4 ESD GLIPR1L1 RAPGEF3 STARD6 ANKRD63 ACAT1 COLEC11 ERC2 C19orf25 DLG2
ACOT8 LRP12 GRPR DDB1 NIBAN2 STK10 CPSF4 UGT8 SIRPA PHC1 KIF4A SEC62 ZNF503 TUBB ANKRD13A CELF2 NR2F6 HSPB2 GJB2 CLCN2 FKBP3 DGCR2 ANKEF1 FMN1 ADAMTSL3
SRA1 SRP14 AKAP8L SMPD1 MYO18A TCF7L1 SRI RNF214 VAMP4 CD72 ACYP1 NAAA C20orf96 RGCC NAGK CBLN1 CNNM4 CLCN5 SLC43A3 ZBTB32 ACTG2 NPTX1 TTI2 EIPR1 MSL3
SGK1 RHAG OSBP2 HDAC3 SLC27A6 KANSL1L PRCP AUH KLB HMCN2 CCDC180 PLEKHA8 TNFAIP2 MNT KCTD17 PROSER2 TAFA4 GRHPR IFNLR1 CPLANE1 MTCL3 TTL SCGB1D2 LMBR1L NLRP2
PML COPRS ZNF586 LDLRAD4 UTP20 LSG1 JPT2 CDAN1 SIRAL2 MAFF TSR2 BIN1 CENPH PRSS3 TLR6 ASH1L CLIC2 OTUD1 TTK ATAD3B PSD2 HYAL3 IHH RUNX2 WWTR1
MCM7 HTR6 POC1B-GALNT4 STK4 TCFL5 CNBD2 RBBP7 RNF32 MRPL50 MXD3 EN2 LNPEP TBC1D4 NFKBIE SCP2 DYNC1I1 DGKH SBF2 ZKSCAN4 NXF1 SRP54 NUDCD3 NSMCE4A ZNF223 KIFC1
GTF2B BYSL GPAA1 FBXO45 RSPH14 H2AC25 TSSK6 MBLAC2 C5orf15 SRSF4 SH3GLB1 CTH OTUB1 NUB1 ZNF614 SLC4A8 MCL1 EYA3 LNPK YJU2B PARP10 KLHDC2 APAF1 H6PD TESK1
SPIN1 GRK2 PRR11 SYT12 PTPMT1 RFESD CHD9 SIRT6 SPMAP2 UBR1 YIPF4 NPLOC4 ID4 HAUS8 RUMY2 MPP2 MSH2 RSF1 PTPRB OR51B5 SYT9 DPYSL5 ZNF408 HABP4 DAPK2
FAN1 ATP6V1E1 WDR11 GPR137C TATDN3 EXOC3L4 COX7A2 NDUFA6 NECAB3 NTRK3 LAMP1 OSGIN1 LPCAT3 RIGI RAI1 TMEM97 TPK1 RCSD1 TM2D2 TCIRG1 GALNT9 FAM168A OSBPL7 SLC14A2 LYRM7
SLC39A14 ESRP1 STK17A SCAF1 GTF2A2 LTBR ATP5MC2 FLNA SFXN2 MKI67 SLC22A23 ADPRM RAD51AP1 PRPF4 ZNF517 KCNK4 FNTB AMMECR1L KIF18B USP1 IGFL2 HOXA3 TAF1 TUFM ADORA2A
MNS1 TRIP11 SLC35A3 IDH3B LRRIQ1 ADHFE1 NUP98 TCF12 PBX2 GLUD2 ERMAP TYW1B CCDC18 GBA2 CIAO2A RP9 CNP FARSA RBFOX3 MCFD2 ATP7B RILPL1 ISG20L2 ZNF699 RBBP9
GSN PPP4C SNRNP70 ZNF490 PPIB MED16 CNKSR2 ADO HSPA4 MOAP1 ZNF19 LIMD1 CITED2 KDM2A SP5 CA2 CCDC149 SMAD6 NEURL2 BCDIN3D GYPA PANK3 ARMC1 RBAK-RBAKDN YWHAZ
FAM171A1 COX15 INTS7 MND1 ZBTB14 PIGX DDR2 ITPRIPL2 GKAP1 RABL6 GPATCH4 CHIC1 SLC30A1 PCLAF BMAL1 PHF21B PPP1R15B XPO6 ANGPTL6 ZNHIT6 UTP15 RNF181 KCNH8 FAM135A ANKH
LYNX1 HCCS PSMA8 CCDC169 BID CEP41 USP33 PCSK4 PPP1R26 ITPR3 PPM1K AGFG1 SLC66A1 CHCT1 SIPA1L3 PMVK ROBO1 LYPLA1 ACOT7 SLC8A2 RNF215 FGF9 USP25 DBNL KCNQ5
PDSS2 SMIM10L1 ACVR1 ARVCF HEPH B4GALT4 OPN5 IPO7 RO60 EZR RASGEF1B CDK5RAP3 ARC TARBP1 CCDC192 SLC26A7 RABGAP1 NOL4L QSER1 ZNF321P SURF2 ZBTB6 ZRSR2 CEBPZ CLN5
NAV2 SREBF2 HCFC1R1 HMOX1 ATP6AP1L ARL5A PATJ TTC7A RNF31 VARS2 PHLPP2 AVPR1B PTPRCAP SCO2 ANXA5 THAP5 MRAP2 B4GALT3 ZNF695 PLXNA3 NME6 LYPD6 PREB PAF1 TUBGCP4
GATD1 DNLZ EARS2 CBX6 LRRC9 FKRP EDARADD RALY HMG20B RFXAP DNAAF4 SLC22A3 CCNQ INTS8 DNAI1 ZNF74 CD8A C1orf122 SRXN1 JAKMIP2 NAXE NT5C1A RAB6B PDK3 MPHOSPH9
L2HGDH ISM2 S100PBP DOCK7 RNF41 C14orf132 KIFBP KIF7 RRS1 YPEL4 SF3B1 SMPD4 TAFA2 NADSYN1 SOWAHB DPYD MARCHF5 TSPYL1 SPATA17 INSYN2B SLF2 ELAVL2 HES1 PPME1 PPM1D
SLCO5A1 PIP4K2A TRMT2A CEP135 GPHRA LMLN SLC2A13 IFT38 VPS13B XPNPEP3 SCHIP1 RRAGD DPH1 POU2F2 CIB4 AKTIP MRPS23 ERV3-1 RAB19 POLR3E ALG6 SDK1 HERC6 ZNF829 LRP5L
ANKRD26 TMEM232 RPS6KB1 FAR2 SNRNP48 MTMR2 NFATC2 OXNAD1 GATA6 PPARG TMEM204 ZFPL1 EIF4E COPS3 ZBTB25 PSMG2 KDM3A GNB2 DOCK2 PIGO BLOC1S1 H2BC4 USP9X AP1G2 PER1
LSM7 EMD SLC39A8 LHFPL2 TCF7L2 SRGAP2C ATP6V0A2 RXFP4 VPS35 DLGAP4 LY6K CPT1C SLC25A5 NAA40 WNT10B ST8SIA2 HOPX UGP2 LRRC59 TMEM238 NR4A2 FGFR1OP2 PLK3 CCSER2 C19orf67
TUBB3 TRAM1 ZNF107 ZNF2 RCC1L YPEL2 COX4I1 VAT1L EPB41L5 HOXA1 PIK3CB TFE3 DISP3 DDA1 PFN4 BARX2 FZD7 SLFN11 SRSF3 RPL36AL AKAP1 IRF7 SNAI1 CSRNP2 DYRK3
MCM6 TMED3 ITFG2 ZMYND11 CIB2 CWF19L2 RFLNA NDUFAF2 PKD1 MRPL39 ABCF3 MTHFS C22orf39 DOCK4 TIMCC SLC38A9 ZNF275 CD320 CACNB1 KCNB2 MCAT MAPRE2 METTL22 SRM VGF
LETM1 CNNM2 GMEB1 MTUS2 SURF4 C1R FAM174B KATNB1 TMTC3 FAHD1 HPSE2 PTPN23 IL5 CYP4V2 ZNF207 PPAT TARS1 KCNE4 GUCY1B1 CLMN ARPIN RNF126 TKTL1 SLC75A1 RAD23B
TAS2R14 GHITM RTF2 FMC1 ARFRP1 MLLT1 TRIM35 B9D1 SEMA4C TMEM63A IZUMO1 FRMD1 RBM5 MMP28 GNG7 SERPINH1 USP22 LTBP4 ICAM2 SIDT1 TSC1 GGPS1 AAK1 MEN1 ZNF141
ZNF740 KMT5A TMEM237 SNAPC1 ATRN HINFP SNTA1 PRORP RELCH CNIH2 NCOA2 MGRN1 RMND1 USP35 ZNF852 CCDC124 PRKAG2 MED21 CTHRC1 ZMAT4 SLC35E4 BTG4 ZBTB44 SMCHD1 HOXD3
OSGEP DNAJC2 PTPN1 MLLT10 PRSS36 CTXN2 MYBBP1A ZNF703 ATG101 LONRF2 CTNNB1 MEA1 TBX21 MAP7 FOXP2 RSPH3 MIGA2 C5AR1 TWF2 STEAP1 ESAM FOXL2NB OBSCN-AS1 ADD1 EXTL3
WDR35 EIF4A1 PDE6C TSNARE1 ATP5MF-PTCD1 PLAC9 SPPL2A ADAM32 SCRIB COX18 USF2 SMIM29 PYURF CCDC83 ANO8 CLN6 LINGO1 CSN1S1 UNC45A PSMD4 SUMO2 ANKMY2 ADGRE5 FANCM SPG7
ATP6V1B2 ATP6V0A1 EGLN2 PTEN MYRF BCL11A RANBP10 BCAT1 GNPTAB PTGDS SFR1 NOL10 CHST11 IGHV3-35 MKRN2 FADS2 LRIF1 ADAP2 CTSZ PHF6 CRAT DOCK11 SLC61A1 CRIM1 DCUN1D4
MC3R BNIP3 SASH1 TRIP6 C17orf113 PHC3 CHPT1 GLRX5 ATM RPL7 METTL5 PLCXD2 ZXDC FHIP1B MPZ FZD9 VTI1B MAPK10 SON UAP1 ZNF565 ASIC2 ELOVL2 CCKAR GTPBP3
ZNF688 ANKRD10 CLIP2 ZNF385A ZNF830 TRGV3 SPCS2 CARD14 DEUP1 PLSCR4 LDHC B2M PCOLCE ZBTB42 NAA20 HYAL4 WDR74 SHF HGF INPP5A MAD1L1 SUPT4H1 CNIH3 KRT10 ZFP36L1
ARHGEF33 GNB4 NFATC1 PRELID3A COG4 SMG7 DCUN1D3 HRH1 EIF2B3 ZSWIM9 CXCL1 RND2 ZCCHC2 GMPR SERPINB1 KRCC1 PROX2 MTMR12 SH3PXD2B R3HCC1L CAMKV JAG2 MAP3K2 KPNB1 DLK2
NT5E HMGA1 ANGPT1 SNPH PDS5B IRF9 VPS28 SPC24 ACP3 HSP90AA1 MAN1C1 MAP3K14 ASPH YAE1 RUBCN ZNF143 DIP2C-AS1 TMSB4X FBL OVOL1 ENDOG TUBA4A ISOC1 TP53INP2 PPM1N
ORC5 RNASEH2B COQ10B CLCN7 RIPK1 MRPL51 NARS1 SLC6A6 KDM4C LILRB3 PRXL2B NEBL TGM2 ZBTB9 MRPS28 LRTM1 EEF1AKMT1 TC2N GMFB AIF1L MSI1 YAP1 EFHC2 SRPK1 MTCL2
GTF3C3 PRPF31 NAP1L2 MRPS15 DNAL4 HSP90AB1 ZDHHC17 OSER1 FAAH MRPL18 FAM184A OIP5 PSEN2 PNLIPRP1 MUL1 CBX4 PERP GLCCI1 ACTR3 ATP6V1F BRAP BCL2L2 CARF TBC1D24 PRRT3
HRK DPF2 LONP1 SENP8 NBEAL1 MDP1 LXN SLC30A6 DNAAF11 RFX4 OXSR1 NDUFC2-KCTD14 CKAP2 DCBLD1 FBXL5 FITM2 GRWD1 TLE4 FRMD4B MGAT3 ZNRF1 CRCP CWC27 ECM1 NPM2
CHUK ARHGAP6 TRMT112 MEF2D DPEP3 NCK2 MTNR1B KLF13 LRRC56 LMO1 SPCS1 IFT56 HEY2 TM2D3 AGPAT1 SRP19 MEGF8 PHF23 ABCG2 HNRNPU ZMAT2 EIF2S1 STARD9 COMMD3-BMI1 TMEM192
LRRCC1 ZP3 MIEF1 ZFTA CDIN1 SNUPN SWSAP1 SPACA5 ZC3H15 DCAF11 MFSD1 ANXA2 CARD10 TRA2B MNX1 BSPRY RERE BRWD1 MTERF1 SASS6 CGB1 PIGW ADAM10 GGN NOP58
HSD3B7 AR ABLIM1 FKBP6 STAM2 MAST2 FHDC1 PLSCR2 GSTM4 VILL ABHD2 POLD3 SLC25A45 AGBL5 SCFD1 ATOX1 LMNB2 BRAF LHX6 KIAA1217 LGALS12 HDAC6 PTGES3 VPS52 C1QL3
ELK1 RNF125 MTF1 MTRES1 PPP2R2A DHX15 TBX1 NCBP2 TIAM1 GGACT SEPHS2 INSL5 GLI3 WRN PDE9A MPZL2 PFDN2 MAP2K4 LHFPL5 CDH2 PELI1 RTEL1 COL9A1 DTWD2 TYW2
ARX TTC39A RDH13 RNF212B HOXD1 CCRL2 CNOT6 UTRN CCDC9B CATSPERZ PGK1 GCHFR KDM7A MAN2A1 RTN1 CHCHD4 GATB COL5A1 KANSL1 PROKR1 CNTN2 DPH3 RIPK2 SELENBP1 PTCD1
CDHR3 CD2BP2 IL23R CADM1 APBA2 DSCC1 HDAC5 SHE KLHDC8B HPS6 OVGP1 MATK KAT6A NUDT3 NCKAP5L RPS18 DYNC2H1 TIPIN METTL26 CCDC107 LRRC75A SCN4B SPIN3 FAM53A GRN
AKAP17A ZNF106 CCDC34 KCNJ3 MEGF9 TGDS NEMF OCRL POP4 TECR ZNF808 SLC15A4 PRKN MBD4 MAP3K13 STK24 GRIK4 PRELID2 SIRT3 SHOC1 CPAP TUBA1C PGGHG FDPS IRAK1BP1
GSK3A VPS72 TNFRSF25 NOAZFP ASIC4 DGUOK MAPRE1 GDPGP1 ZIC4 CGREF1 CEP164 TDH ZNF501 ZNF594 BLTP3A PLAAT5 CENPX TTLL1 NAA50 UTP14A TMEM14C PABPC4L GGA3 CNN3 STAT3
VPS45 LRBA FAM219A EHMT1 ZNF263 SLC2A9 UVRAG CCDC177 AQP3 LIN9 SMARCE1 EEF1G LRRC71 RPL22L1 PFN1 SMAD4 PABPC4 GLIPR1 ARTN PALB2 CLN3 LSM14A KSR1 SFSWAP EIF4ENIF1
CASTOR3P TMEM263 TMX4 CCNT2 ADNP KCNH2 HHEX ZNF367 MMP26 LTF USP2 MELTF NR3C1 SREK1IP1 TRAF3IP2 PPDPFL DMRTA1 NMU GLIS1 MAL2 ITGAE MFAP3L INTS6L MRFAP1 GRAMD1C
KIN HSPA9 CLCN4 PTP4A2 OCC1 NKX3-1 TNS4 MTSS1 C4orf46 USPL1 RACGAP1 RTBDN BNIP1 CENPE DUSP7 FAHD2A PDCD6IP STIMATE D2HGDH TSN LCN8 PNPLA7 MACIR ERO1B C11orf21
IRX4 ARHGAP26 RBM15B TRPS1 H2BC5 DMPK EVI5 ZNF160 FCRL4 ASB9 UQCC6 COL16A1 PARP11 EXOC4 RGMA LDAF1 UCP2 PITX2 PDCD2 ATAD5 IMPDH2 TSC22D3 NMUR1 STXBP2 LIMS1
NSD1 MED26 ZNF304 TBC1D1 MRAS PRSS55 ZNFX1 ZC3H4 CDC42BPA SSU72 C1GALT1C1 INTS1 ARHGAP29 TMA16 SPSB2 SAMTOR NR1H4 KLHL12 UBE2L5 OTUD6B UBE4A ATP1A1 FBRSL1 ATIC TUBAL3
TDRP TMEM140 MAN2A2 IFI27L1 BCAR1 SPIN2B LYRM2 ST7 SLC22A16 BRME1 JAK2 TPST1 GGA2 FFAR2 SLC25A51 RAB36 ADGRV1 N4BP2L2 RIMKLB UGT2B11 NXT1 SDC2 DUT ANKIB1 KLHL24
DCTN4 RABGGTA NOTCH2 PDZD11 ACADSB NDUFA10 NUCB1 NTM ZBTB5 TNFAIP1 NAPEPLD GULP1 CORO7-PAM16 YWHAE RGSL1 CHP2 ACYP2 PRRC1 PCMTD1 MBLAC1 HAX1 FOXP4 AMDHD1 MAGEH1 RASAL2
MED12L ALDH2 SLC35E1 CENPM ZNF764 CWC22 CASP2 VSIR GPM6B OR10H4 ZNF256 FBXL13 CCNL1 ABTB2 FOXRED1 MAP2K7 RABEP2 NATD1 MPI KRABD2 RGS10 DNM3 ZBTB48 POLR1A ENO3
